Organism: Homo sapiens
Source: GenCC gene-disease validity submissions

Genes (1):
- GDAP2 (ganglioside induced differentiation associated protein 2): limited (autosomal recessive, Ambry Genetics); strong (autosomal recessive, ClinGen) PMID:30084953 PMID:32428220; strong (autosomal recessive, Labcorp Genetics (formerly Invitae)) PMID:30084953 PMID:32428220; strong (autosomal recessive, PanelApp Australia) PMID:30084953

Disease: spinocerebellar ataxia, autosomal recessive 27
Identifier: MONDO:0032706
